proximal dendrite
Sus scrofa, Gene Ontology annotations

The dendrite of the dendritic tree that is closest to the neuronal cell body (the soma).

Identifier: GO:1990635
Parent terms: is a dendrite
Aspect: cellular component
Evidence codes: IBA biological aspect of ancestor; IEA electronic annotation

Genes annotated directly (1):
- GIGYF2 (GRB10 interacting GYF protein 2): is active in, IBA | located in, IEA
